# WARS2-IT1

Organism: Homo sapiens
Source: Enrichr library lncHUB lncRNA Co-Expression
Set type: genes whose expression correlates most with the named gene across public RNA-seq samples
Resource: https://amp.pharm.mssm.edu/lnchub/

Genes (100):
- ADCY2 (adenylate cyclase 2)
- ADCYAP1R1 (ADCYAP receptor type I)
- ADGRL3 (adhesion G protein-coupled receptor L3)
- ADORA3 (adenosine A3 receptor)
- AHCYL1 (adenosylhomocysteinase like 1)
- APC (APC regulator of Wnt signaling pathway)
- ARHGEF6 (Rac/Cdc42 guanine nucleotide exchange factor 6)
- ARNT2 (aryl hydrocarbon receptor nuclear translocator 2)
- ASB3 (ankyrin repeat and SOCS box containing 3)
- ATP1B2 (ATPase Na+/K+ transporting subunit beta 2)
- BAALC (BAALC binder of MAP3K1 and KLF4)
- BEND6 (BEN domain containing 6)
- CACNG7 (calcium voltage-gated channel auxiliary subunit gamma 7)
- CCDC88A (coiled-coil and HOOK domain protein 88A)
- CERS1 (ceramide synthase 1)
- CLIP2 (CAP-Gly domain containing linker protein 2)
- CLIP3 (CAP-Gly domain containing linker protein 3)
- CNN3 (calponin 3)
- CRB1 (crumbs cell polarity complex component 1)
- CSF1R (colony stimulating factor 1 receptor)
- CTNND2 (catenin delta 2)
- DCLK1 (doublecortin like kinase 1)
- DCLK2 (doublecortin like kinase 2)
- DENND2A (DENN domain containing 2A)
- DENND5A (DENN domain containing 5A)
- DNAAF19 (dynein axonemal assembly factor 19)
- DNAJC18 (DnaJ heat shock protein family (Hsp40) member C18)
- DPYSL2 (dihydropyrimidinase like 2)
- DPYSL3 (dihydropyrimidinase like 3)
- DTNA (dystrobrevin alpha)
- FAM120C (family with sequence similarity 120 member C)
- FAM171B (family with sequence similarity 171 member B)
- FAM181B (family with sequence similarity 181 member B)
- FAM187A (family with sequence similarity 187 member A)
- FEZ1 (fasciculation and elongation protein zeta 1)
- FEZ2 (fasciculation and elongation protein zeta 2)
- FMN2 (formin 2)
- FRMD5 (FERM domain containing 5)
- FRMPD3 (FERM and PDZ domain containing 3)
- FYN (FYN proto-oncogene, Src family tyrosine kinase)
- GAB1 (GRB2 associated binding protein 1)
- GALNT15 (polypeptide N-acetylgalactosaminyltransferase 15)
- GDF1 (growth differentiation factor 1)
- GFAP (glial fibrillary acidic protein)
- GPATCH11 (G-patch domain containing 11)
- GPM6A (glycoprotein M6A)
- GPM6B (glycoprotein M6B)
- GPR26 (G protein-coupled receptor 26)
- GPR34 (G protein-coupled receptor 34)
- HEPACAM (hepatic and glial cell adhesion molecule)
- HEPN1 (hepatocellular carcinoma, down-regulated 1)
- INKA2 (inka box actin regulator 2)
- IQCJ-SCHIP1 (IQCJ-SCHIP1 readthrough)
- JAM2 (junctional adhesion molecule 2)
- KCND2 (potassium voltage-gated channel subfamily D member 2)
- KCNN3 (potassium calcium-activated channel subfamily N member 3)
- KIF1B (kinesin family member 1B)
- MAP10 (microtubule associated protein 10)
- MARCKS (myristoylated alanine rich protein kinase C substrate)
- MIR9-1HG (MIR9-1 host gene)
- MKLN1 (muskelin 1)
- MLC1 (modulator of VRAC current 1)
- NFIA (nuclear factor I A)
- NFIX (nuclear factor I X)
- NIM1K (NIM1 serine/threonine protein kinase)
- NOVA1 (NOVA alternative splicing regulator 1)
- NR2F1 (nuclear receptor subfamily 2 group F member 1)
- NTRK2 (neurotrophic receptor tyrosine kinase 2)
- OGFRL1 (opioid growth factor receptor like 1)
- P2RY12 (purinergic receptor P2Y12)
- PEA15 (proliferation and apoptosis adaptor protein 15)
- PMP2 (peripheral myelin protein 2)
- POU3F2 (POU class 3 homeobox 2)
- POU3F4 (POU class 3 homeobox 4)
- PURG (purine rich element binding protein G)
- QKI (QKI, KH domain containing RNA binding)
- RAB41 (RAB41, member RAS oncogene family)
- RFTN2 (raftlin family member 2)
- RFX4 (regulatory factor X4)
- RGMA (repulsive guidance molecule BMP co-receptor a)
- SCHIP1 (schwannomin interacting protein 1)
- SCRG1 (stimulator of chondrogenesis 1)
- SEPTIN7 (septin 7)
- SIPA1L2 (signal induced proliferation associated 1 like 2)
- SLC1A3 (solute carrier family 1 member 3)
- SLC25A53 (solute carrier family 25 member 53)
- SLCO1C1 (solute carrier organic anion transporter family member 1C1)
- SOX2 (SRY-box transcription factor 2)
- SPARCL1 (SPARC like 1)
- SYT11 (synaptotagmin 11)
- TPST1 (tyrosylprotein sulfotransferase 1)
- TRIM9 (tripartite motif containing 9)
- TSC22D4 (TSC22 domain family member 4)
- TTYH1 (tweety family member 1)
- TUBB2B (tubulin beta 2B class IIb)
- WLS (Wnt ligand secretion mediator)
- ZBTB20 (zinc finger and BTB domain containing 20)
- ZCCHC18 (zinc finger CCHC-type containing 18)
- ZDHHC15 (zDHHC palmitoyltransferase 15)
- ZNF621 (zinc finger protein 621)
